GO term: 2-oxoglutarate-dependent dioxygenase activity
Species: Rattus norvegicus
Database: Gene Ontology annotations
Description: Catalysis of the reaction: A + 2-oxoglutarate + O2 = B + succinate + CO2. This is an oxidation-reduction (redox) reaction in which hydrogen or electrons are transferred from 2-oxoglutarate and one other donor, and one atom of oxygen is incorporated into each donor.
Identifier: GO:0016706
Synonyms: 2-oxoglutarate dioxygenase activity; oxidoreductase activity, acting on paired donors, with incorporation or reduction of molecular oxygen, 2-oxoglutarate as one donor, and incorporation of one atom each of oxygen into both donors
Parent terms: is a oxidoreductase activity, acting on paired donors, with incorporation or reduction of molecular oxygen; is a dioxygenase activity
Child terms with annotated genes: gamma-butyrobetaine dioxygenase activity (1); procollagen-lysine 5-dioxygenase activity (3); peptidyl-proline dioxygenase activity (13); histone H3R2 demethylase activity (1); histone H4R3 demethylase activity (1); histone H3K4me/H3K4me2/H3K4me3 demethylase activity (5); oxidative RNA demethylase activity (7); broad specificity oxidative DNA demethylase activity (5); histone H4K20 demethylase activity (7); peptidyl-histidine dioxygenase activity (3); [protein]-asparagine 3-dioxygenase activity (1); phytanoyl-CoA dioxygenase activity (1); trimethyllysine dioxygenase activity (1); histone H3K36 demethylase activity (11); peptidyl-aspartic acid 3-dioxygenase activity (2); DNA 5-methylcytosine dioxygenase activity (3); peptidyl-lysine 5-dioxygenase activity (1); histone H3K27me2/H3K27me3 demethylase activity (5); tRNA(Phe) (7-(3-amino-3-carboxypropyl)wyosine37-C2)-hydroxylase activity (1); peptidyl-lysine 3-dioxygenase activity (1); peptidyl-lysine 4-dioxygenase activity (1); peptidyl-arginine 3-dioxygenase activity (1); histone H3K9me/H3K9me2 demethylase activity (6); histone H3K9me2/H3K9me3 demethylase activity (5); DNA N6-methyladenine demethylase activity (2); 2-oxoglutarate-dependent tRNA 5-methylcytidine formyltransferase activity (1)
Aspect: molecular function
Evidence codes: IBA biological aspect of ancestor; IEA electronic annotation; ISO sequence orthology; ISS sequence or structural similarity

Genes annotated directly (9):
- Alkbh5 (alkB homolog 5, RNA demethylase): enables, ISS; IEA; ISO
- Kdm7a (lysine demethylase 7A): enables, IEA; ISO
- Riox1 (ribosomal oxygenase 1): enables, ISS; IEA; ISO
- Jmjd4 (jumonji domain containing 4): enables, IBA; IEA; ISO
- Alkbh7 (Alkbh7 RNA demethylase): enables, IBA
- Alkbh2 (alkB homolog 2, alpha-ketoglutarate-dependent dioxygenase): enables, IEA; ISO
- Hspbap1 (HSPB1 associated protein 1): enables, IBA
- P4htm (prolyl 4-hydroxylase, transmembrane): enables, IBA; IEA; ISO
- Jmjd7 (jumonji domain containing 7): enables, IBA

Genes annotated directly: enables, IEA (11):
- Tet1 (tet methylcytosine dioxygenase 1)
- Tet3 (tet methylcytosine dioxygenase 3)
- Ogfod2 (2-oxoglutarate and iron-dependent oxygenase domain containing 2)
- P4ha2 (prolyl 4-hydroxylase subunit alpha 2)
- Kdm6a (lysine demethylase 6A)
- Alkbh8 (alkB homolog 8, tRNA methyltransferase)
- Ogfod1 (2-oxoglutarate and iron-dependent oxygenase domain containing 1)
- Uty (ubiquitously transcribed tetratricopeptide repeat containing, Y-linked)
- Tet2 (tet methylcytosine dioxygenase 2)
- Alkbh1 (alkB homolog 1, histone H2A dioxygenase)
- P3h3 (prolyl 3-hydroxylase 3)

Genes annotated directly: enables, ISO (8):
- Alkbh3 (alkB homolog 3, alpha-ketoglutarate-dependent dioxygenase)
- Alkbh4 (alkB homolog 4, lysine demethylase)
- Alkbh6 (Alkbh6 nucleotide demethylase)
- Egln1 (egl-9 family hypoxia-inducible factor 1)
- Egln2 (egl-9 family hypoxia-inducible factor 2)
- Egln3 (egl-9 family hypoxia-inducible factor 3)
- Fto (FTO, alpha-ketoglutarate dependent dioxygenase)
- Phyhd1 (phytanoyl-CoA dioxygenase domain containing 1)

Shown not to apply (3):
- Alkbh4 : enables, ISO
- Alkbh6 : enables, ISO
- Alkbh7 : enables, ISO

Further genes annotated to more specific terms (39):
P3h1 Kdm4d Hr Hif1an Rad23b Kdm4b Kdm5a P4ha3 P4hb Plod3 Kdm2a Kdm5d Kdm4c Phf2 Tyw5 Kdm3b Rad23a Kdm3a Kdm1a Kdm2b Plod2 Plod1 Kdm4a Riox2 P4ha1
Bbox1 Gpr162 Kdm6b Kdm8 Mettl3 Rsbn1 Asph P3h2 Jmjd6 Phyh Tmlhe Kdm5c Kdm5b Phf8
